Organism: Mus musculus
Source: Alliance of Genome Resources curated wild-type expression
Aspect: anatomical structure

Genes expressed here (8):
- Arhgap31 (Rho GTPase activating protein 31): (TS19, RNA in situ) PMID:21565291
- Cdh3 (cadherin 3): (TS19, RNA in situ) PMID:15805154
- Hoxc10 (homeobox C10): (TS19, RNA in situ) PMID:7848872
- Hoxc11 (homeobox C11): (TS19, RNA in situ) PMID:7848872
- Hoxc12 (homeobox C12): (TS19, RNA in situ) PMID:7848872
- Hoxc9 (homeobox C9): (TS19, RNA in situ) PMID:7848872
- Krt14 (keratin 14): (TS19, RNA in situ) PMID:31874220
- Nav2 (neuron navigator 2): (TS19, RNA in situ) PMID:15158073

Further genes annotated to more specific terms (41):
Adamts3, Axin2, Bmp2, Bmp4, Bmp7, Casp3, Cdh1, Dlx2, Dlx5, Dock6, En1, Etl4, Fgf17, Fgf20, Fgf4, Fgf8, Fgf9, Foxn2, Fras1, Gja1, Igfbp5, Jag1, Kcnh2, Kirrel1, Kirrel3,
Lmx1b, Msx1, Msx2, Neo1, Notch1, Pcsk5, Pcsk6, Plxdc2, Rspo2, Sall1, Snap91, Sp6, Tbx3, Wnt10b, Wnt5a, Wnt7a

Structure: footplate ectoderm
Identifier: EMAPA:17250
Parent terms: part of hindlimb bud ectoderm; part of footplate
Child terms with annotated genes: footplate apical ectodermal ridge (42)
